15365572-Table3
Homo sapiens, Harmonizome dataset GeneSigDB Published Gene Signatures

Study: PMID:15365572
Link: http://genesigdb.org/genesigdb/signaturedetail.jsp?signatureId=15365572-Table3
Set type: PubMedID
Association: gene-PubMedID associations by PubMedID of publication reporting gene signature
Measurement: association by data aggregation

Genes (18):
AARS1, BIRC2, CARD18, CYP1A1, FAAP20, GTPBP2, IL32, LCN2, MGAT1, NT5E, PDIA4, PLAU, PTGS2, ROR2, SGK1, SNRNP27, TNFRSF10B, TRIM8
